ATAD1
Homo sapiens, Harmonizome dataset Pathway Commons Protein-Protein Interactions

ATPase family, AAA domain containing 1.  (NCBI Entrez Gene Database, 84896)

Link: http://www.ncbi.nlm.nih.gov/gene/84896
Set type: interacting protein
Association: protein-protein associations from low-throughput or high-throughput protein-protein interaction data
Measurement: association by data aggregation

Genes (447):
AARS1, AASDHPPT, ABCD1, ABCD3, ABRAXAS1, ABRAXAS2, ACADSB, ACLY, ACOT8, ACTG1, ACTG2, ACTN1, ACTN2, ACTN3, ACTN4, ADK, AFG3L2, AGPAT5, AGPS, AHCY, AIMP1, ALAD, ALDH18A1, ALDH1L2, ALDH2,
AP1B1, AP2B1, AP3B1, APEH, ARF4, ARHGAP4, ARHGEF2, ARHGEF7, ATAD3A, ATAD3C, ATG7, ATL3, ATP1A1, ATP1A2, ATP1A3, ATP1A4, ATP2A1, ATP2A2, ATP2A3, ATP2B1, ATP2B2, ATP2B3, ATP2B4, ATP4A, ATP5F1B,
ATP6V1A, ATP6V1B2, ATP6V1H, ATXN10, BABAM1, BABAM2, BAG6, BRCC3, BUB3, BZW2, CAMK2D, CAMK2G, CAND1, CANX, CAP1, CAPN2, CAPZA1, CARD9, CARS1, CAT, CCT2, CCT3, CCT4, CCT5, CCT6A,
CCT7, CCT8, CDC37, CDK1, CHI3L1, CKAP4, CLGN, CLPX, CLTC, CNOT1, CNOT10, CNOT11, CNOT3, CNP, COLGALT1, COPA, COPB1, COPB2, COPE, COPG1, COPG2, CORO7, CPSF6, CPT1A, CSDE1,
CSE1L, CSTF3, CTPS1, CTPS2, CUL4A, CUL4B, CYFIP1, CYFIP2, CYRIA, CYRIB, DARS1, DCTN1, DCTN2, DDB1, DDOST, DDX39A, DHCR24, DHCR7, DHRS4, DHX15, DHX9, DIS3, DLST, DMWD, DNAJA1,
DNAJA2, DNAJC9, DNM1, DNM1L, DNM2, DNM3, DOCK7, DOCK8, DPYSL2, DYNC1H1, DYNC1I2, DYNC1LI2, DYNC2H1, EEF1D, EEF1G, EEF2, EFTUD2, EIF3B, EIF3D, EIF3F, EIF3H, EIF4A1, EIF4A2, EIF4G1, EIF4G3,
ELAVL1, ELMO2, ERGIC3, ERLIN1, ERLIN2, ESYT1, ESYT2, EXOC5, FAF2, FAR1, FASN, FDFT1, FKBP8, GALK1, GARS1, GART, GCN1, GFPT1, GFPT2, GMPS, GNA12, GNA13, GNAI2, GNAI3, GNAL,
GNAO1, GNAS, GNAT3, GNPAT, GPT2, GRK2, GRK3, HADHA, HADHB, HARS1, HAT1, HEATR3, HERC2, HMOX2, HNRNPD, HNRNPH1, HNRNPM, HNRNPR, HSD17B4, HSP90AA1, HSP90AA2P, HSP90AA4P, HSP90AB1, HSP90AB2P, HSP90AB4P,
HSP90B1, HSPA9, HSPD1, IARS1, IDH1, IDH2, IKBIP, IKBKB, IKBKG, ILKAP, IMMT, IMPDH2, IPO5, IPO7, IPO8, IPO9, IQGAP1, IQGAP2, ITGB2, KARS1, KCTD12, KHSRP, KIF11, KIF5A, KIF5B,
KIF5C, KLC1, KPNB1, KTN1, LANCL1, LARS1, LCP1, LMAN2, LPCAT1, LPCAT2, LRPPRC, LRRC47, LRRC8C, M6PR, MAP2K2, MAPK1, MARS1, MCM2, MCM4, MCM6, MELK, MICU1, MIMS1, MOGS, MRPL53,
MSH2, MTA2, MYH9, MYO1E, MYO1F, NCAPG, NCKAP1L, NCSTN, NDUFA5, NDUFS1, NEK9, NEURL4, NIBAN1, NOMO1, NONO, NRDC, NRF1, NSF, NUCLEOLIN, NUP160, OGDH, OGDHL, OLA1, OPLAH, OTULINL,
PABPC1, PABPC3, PABPC4, PAICS, PARK7, PBDC1, PCBP1, PCBP2, PDCD6IP, PDHA1, PDHB, PDIA6, PEX1, PEX10, PEX13, PEX14, PEX16, PEX19, PEX2, PEX3, PEX5, PFKL, PFKP, PHGDH, PLAA,
PLIN3, PLK1, PLOD1, PLS1, PLS3, POLD1, PPA2, PPP1CA, PPP1CB, PPP1CC, PPP2CB, PPP2R2A, PPT1, PRDX5, PRKACA, PRKACB, PRKAG1, PRKCD, PRKDC, PRMT1, PRMT5, PRR4, PSMA4, PSMC3, PSMC4,
PSMC5, PSMC6, PSMD1, PSMD11, PSMD12, PSMD13, PSMD14, PSMD2, PSMD3, PSMD6, PSMD7, PTK2B, PYGL, QARS, RANGAP1, RARS1, RBBP4, RNH1, RNPEP, RPLP0, RPS6KA1, RPS6KA2, RPS6KA3, RRM1, SAAL1,
SART3, SCAMP3, SCCPDH, SCFD2, SCYL1, SDHA, SEC23B, SEC61A1, SEC61A2, SEC63, SERPINB8, SERPINH1, SF3A1, SFXN3, SFXN4, SH3BP1, SHMT2, SLC1A5, SLC25A11, SLC25A12, SLC25A13, SLC25A24, SLC3A2, SLC7A5, SLIRP,
SMARCB1, SPNS1, SQOR, SRPRA, SRPRB, STAT3, STXBP2, SUCLG2, SUN2, SURF4, SYNCRIP, TARS1, TCP1, TCP11L1, TECR, TIMM23, TIMM50, TMEM33, TMPO, TNKS, TNPO1, TNPO2, TNPO3, TPP1, TRAP1,
TRIM21, TRIM28, TRIP13, TTC1, TUBA1A, TUBA1B, TUBA4A, TUBAL3, TUBB, TUBB1, TUBB2A, TUBB2B, TUBB3, TUBB4A, TUBB4B, TUBB6, TUBB8, TUBG2, TUFM, UBA1, UBA7, UBC, UBE3C, UBXN1, UGGT2,
UIMC1, UNC45A, UQCRC2, USP15, USP19, VARS1, VCP, VDAC2, VPS35, VPS4A, VPS4B, WASHC5, WDR77, XPO1, XPO4, XPO7, XPOT, XRCC4, XRCC5, XRCC6, ZMPSTE24, ZWILCH
